Organism: Homo sapiens
Source: CellMarker 2.0
Tissue: Eye
Condition: normal

Marker genes (2):
- CD69 (CD69 molecule): experiment (PMID 15037117)
- IL2RA (interleukin 2 receptor subunit alpha): reported as CD25; experiment (PMID 15037117)

Cell type: T cell, Eye
Cell Ontology: CL:0000084
Papers: ICAM-1 expression predisposes ocular tissues to immune-based inflammation in dry eye patients and Sjogrens syndrome-like MRL/lpr mice. Experimental eye research 2004 (PMID 15037117)
